# intellectual disability-severe speech delay-mild dysmorphism syndrome

Organism: Mus musculus
Source: Alliance of Genome Resources disease annotations
Evidence codes: IEA electronic annotation

A syndromic intellectual disability characterized by global developmental delay with moderate to severe speech delay, dysmorphic craniofacial features, and gross motor skill delays that particularly affects expressive speech that has material basis in heterozygous mutation in the FOXP1 gene on chromosome 3p13.

Associated genes (1):
- Foxp1 (forkhead box P1): implicated via orthology, IEA based on FOXP1 (Hsa)

Identifier: DOID:0111331
Synonyms: FOXP1 haploinsufficiency; FOXP1-RELATED CONDITION; FOXP1-Related Neurodevelopmental Disorder; FOXP1 syndrome; IDDLA; intellectual developmental disorder with language impairment and with or without autistic features
Parent terms: is a autosomal dominant disease; is a syndromic intellectual disability; is a autistic disorder; is a Language Development Disorders
